Organism: Homo sapiens
Source: DoRothEA, low-confidence levels D and E
Confidence scale: A (highest, curated) to E (lowest, predicted from motifs or co-expression)

Confidence E, positive mode of regulation (129):
- ABCC10 (ATP binding cassette subfamily C member 10)
- ACIN1 (apoptotic chromatin condensation inducer 1)
- AGO3 (argonaute RISC catalytic component 3)
- ARL10 (ARF like GTPase 10)
- ATM (ATM serine/threonine kinase)
- ATXN3 (ataxin 3)
- BAZ2B (bromodomain adjacent to zinc finger domain 2B)
- BBIP1 (BBSome interacting protein 1)
- C15orf40 (chromosome 15 open reading frame 40)
- C15orf62 (chromosome 15 open reading frame 62)
- C2orf68 (chromosome 2 open reading frame 68)
- CAPN3 (calpain 3)
- CCNA2 (cyclin A2)
- CDAN1 (codanin 1)
- CDK13 (cyclin dependent kinase 13)
- CEP250 (centrosomal protein 250)
- CEP43 (centrosomal protein 43)
- CFAP44 (cilia and flagella associated protein 44)
- COPS7B (COP9 signalosome subunit 7B)
- DCAF17 (DDB1 and CUL4 associated factor 17)
- DDX17 (DEAD-box helicase 17)
- DFFB (DNA fragmentation factor subunit beta)
- DIDO1 (death inducer-obliterator 1)
- DIP2A (DIP2 acetate--CoA ligase A)
- DMTF1 (cyclin D binding myb like transcription factor 1)
- DNAJC9 (DnaJ heat shock protein family (Hsp40) member C9)
- EHMT2 (euchromatic histone lysine methyltransferase 2)
- EPG5 (ectopic P-granules 5 autophagy tethering factor)
- FAM156A (family with sequence similarity 156 member A)
- FAN1 (FANCD2 and FANCI associated nuclease 1)
- GANC (glucosidase alpha, neutral C)
- GCNA (germ cell nuclear acidic peptidase)
- GOLGA8R (golgin A8 family member R)
- GSDMB (gasdermin B)
- HSD17B1 (hydroxysteroid 17-beta dehydrogenase 1)
- HYPK (huntingtin interacting protein K)
- INTS3 (integrator complex subunit 3)
- JMJD7-PLA2G4B (JMJD7-PLA2G4B readthrough)
- L3MBTL1 (L3MBTL histone methyl-lysine binding protein 1)
- LHX4 (LIM homeobox 4)
- LRRC69 (leucine rich repeat containing 69)
- MED12 (mediator complex subunit 12)
- MED23 (mediator complex subunit 23)
- METTL3 (methyltransferase 3, N6-adenosine-methyltransferase complex catalytic subunit)
- MMS19 (MMS19 cytosolic iron-sulfur assembly component)
- MSANTD2 (Myb/SANT DNA binding domain containing 2)
- MSS51 (MSS51 mitochondrial translational activator)
- N4BP2L2 (NEDD4 binding protein 2 like 2)
- NCBP3 (nuclear cap binding subunit 3)
- NEK9 (NIMA related kinase 9)
- NFRKB (nuclear factor related to kappaB binding protein)
- NHLRC2 (NHL repeat containing 2)
- NPIPA1 (nuclear pore complex interacting protein family member A1)
- NPIPA7 (nuclear pore complex interacting protein family member A7)
- NSD3 (nuclear receptor binding SET domain protein 3)
- OTUD3 (OTU deubiquitinase 3)
- PLCG1 (phospholipase C gamma 1)
- PNISR (PNN interacting serine and arginine rich protein)
- POGZ (pogo transposable element derived with ZNF domain)
- POLG2 (DNA polymerase gamma 2, accessory subunit)
- POLH (DNA polymerase eta)
- POLN (DNA polymerase nu)
- PRR4 (proline rich 4)
- PRSS37 (serine protease 37)
- PTGR3 (prostaglandin reductase 3)
- QRICH2 (glutamine rich 2)
- RABL2A (RAB, member of RAS oncogene family like 2A)
- RABL2B (RAB, member of RAS oncogene family like 2B)
- RGS17 (regulator of G protein signaling 17)
- RNPC3 (RNA binding region (RNP1, RRM) containing 3)
- RPAIN (RPA interacting protein)
- RPAP2 (RNA polymerase II associated protein 2)
- S100PBP (S100P binding protein)
- SCAI (suppressor of cancer cell invasion)
- SEC31B (SEC31 homolog B, COPII component)
- SETDB1 (SET domain bifurcated histone lysine methyltransferase 1)
- SLC13A4 (solute carrier family 13 member 4)
- SLC35E2A (solute carrier family 35 member E2A (pseudogene))
- SLC35E2B (solute carrier family 35 member E2B)
- SLC60A2 (solute carrier family 60 member 2)
- SMARCC2 (SWI/SNF related BAF chromatin remodeling complex subunit C2)
- SNRNP48 (small nuclear ribonucleoprotein U11/U12 subunit 48)
- SPIN3 (spindlin family member 3)
- STAG3 (STAG3 cohesin complex component)
- STAT2 (signal transducer and activator of transcription 2)
- STK36 (serine/threonine kinase 36)
- SYT2 (synaptotagmin 2)
- TAS2R4 (taste 2 receptor member 4)
- TAS2R5 (taste 2 receptor member 5)
- TBC1D20 (TBC1 domain family member 20)
- TBCK (TBC1 domain containing kinase)
- TCEANC2 (transcription elongation factor A N-terminal and central domain containing 2)
- TIA1 (TIA1 cytotoxic granule associated RNA binding protein)
- TNRC6B (trinucleotide repeat containing adaptor 6B)
- TRIM41 (tripartite motif containing 41)
- TRIM52 (tripartite motif containing 52)
- TRIM73 (tripartite motif containing 73)
- TRMT10B (tRNA methyltransferase 10B)
- TTC17 (tetratricopeptide repeat domain 17)
- TTLL3 (tubulin tyrosine ligase like 3)
- UBAP1L (ubiquitin associated protein 1 like)
- UBN2 (ubinuclein 2)
- USP21 (ubiquitin specific peptidase 21)
- WDR59 (WD repeat domain 59)
- WDR73 (WD repeat domain 73)
- XAF1 (XIAP associated factor 1)
- XPNPEP3 (X-prolyl aminopeptidase 3)
- ZBTB1 (zinc finger and BTB domain containing 1)
- ZBTB37 (zinc finger and BTB domain containing 37)
- ZC3H11A (zinc finger CCCH-type containing 11A)
- ZC3HAV1L (ZC3HAV1 like)
- ZFP14 (ZFP14 zinc finger protein)
- ZKSCAN1 (zinc finger with KRAB and SCAN domains 1)
- ZNF182 (zinc finger protein 182)
- ZNF345 (zinc finger protein 345)
- ZNF431 (zinc finger protein 431)
- ZNF471 (zinc finger protein 471)
- ZNF518A (zinc finger protein 518A)
- ZNF546 (zinc finger protein 546)
- ZNF550 (zinc finger protein 550)
- ZNF605 (zinc finger protein 605)
- ZNF780B (zinc finger protein 780B)
- ZNF785 (zinc finger protein 785)
- ZNF808 (zinc finger protein 808)
- ZNF814 (zinc finger protein 814)
- ZNF862 (zinc finger protein 862)
- ZNF891 (zinc finger protein 891)
- ZNF91 (zinc finger protein 91)
- ZSCAN30 (zinc finger and SCAN domain containing 30)

Transcription factor: PROX2 (prospero homeobox 2)
